# 15548695-Table2

Organism: Homo sapiens
Source: Harmonizome dataset GeneSigDB Published Gene Signatures
Set type: PubMedID
Association: gene-PubMedID associations by PubMedID of publication reporting gene signature
Measurement: association by data aggregation

Genes (15):
- BAMBI (BMP and activin membrane bound inhibitor)
- BMP7 (bone morphogenetic protein 7)
- INHBB (inhibin subunit beta B)
- NBL1 (NBL1, DAN family BMP antagonist)
- NOG (noggin)
- NRTN (neurturin)
- SMAD6 (SMAD family member 6)
- SMAD7 (SMAD family member 7)
- SNIP1 (Smad nuclear interacting protein 1)
- TGFB3 (transforming growth factor beta 3)
- TGFBI (transforming growth factor beta induced)
- TGFBR2 (transforming growth factor beta receptor 2)
- TGFBR3 (transforming growth factor beta receptor 3)
- WDR72 (WD repeat domain 72)
- ZEB2 (zinc finger E-box binding homeobox 2)

Study: PMID:15548695
Link: http://genesigdb.org/genesigdb/signaturedetail.jsp?signatureId=15548695-Table2
